IkappaB kinase complex
Danio rerio, Gene Ontology annotations

A trimeric protein complex that phosphorylates inhibitory-kappaB (I-kappaB) proteins. The complex is composed of two kinase subunits (alpha and beta) and a regulatory gamma subunit (also called NEMO). In a resting state, NF-kappaB dimers are bound to inhibitory IKB proteins, sequestering NF-kappaB in the cytoplasm. Phosphorylation of I-kappaB targets I-kappaB for ubiquitination and proteasomal degradation, thus releasing the NF-kappaB dimers, which can translocate to the nucleus to bind DNA and regulate transcription.

Identifier: GO:0008385
Synonyms: heterotrimeric IKK complex; IKK complex; trimeric IKK complex
Parent terms: is a serine/threonine protein kinase complex; part of cytosol
Aspect: cellular component
Evidence codes: IBA biological aspect of ancestor

Genes annotated directly (3):
- chuk (component of inhibitor of nuclear factor kappa B kinase complex): part of, IBA
- ikbkb (inhibitor of nuclear factor kappa B kinase subunit beta): part of, IBA
- ikbkg (inhibitor of nuclear factor kappa B kinase regulatory subunit gamma): part of, IBA
